Organism: Gallus gallus
Source: miRDB v6.0
Method: targets predicted by MirTarget, scored from 50 to 100; a score above 80 is most likely real

Predicted targets, score 80 to 90 (83):
- AvBD4 (avian beta-defensin 4)
- ZNF292 (zinc finger protein 292)
- L3MBTL3 (L3MBTL histone methyl-lysine binding protein 3)
- SCNN1D (sodium channel epithelial 1 delta subunit)
- SESN3 (sestrin 3)
- BRD1 (bromodomain containing 1)
- KIF2A (kinesin heavy chain member 2A)
- YTHDF1 (YTH N6-methyladenosine RNA binding protein 1)
- SLC6A19 (solute carrier family 6 member 19)
- SLAIN1 (SLAIN motif family member 1)
- SSBP2 (single stranded DNA binding protein 2)
- ELOVL7 (ELOVL fatty acid elongase 7)
- BCL11A (BCL11 transcription factor A)
- NRBF2 (nuclear receptor binding factor 2)
- LIMS2 (LIM zinc finger domain containing 2)
- TEAD1 (TEA domain transcription factor 1)
- FAM184A (family with sequence similarity 184 member A)
- KCNQ5 (potassium voltage-gated channel subfamily Q member 5)
- RGS7BP (regulator of G-protein signaling 7 binding protein)
- ZNF800 (zinc finger protein 800)
- DACT2 (dishevelled binding antagonist of beta catenin 2)
- MBNL3 (muscleblind like splicing regulator 3)
- PDE7B (phosphodiesterase 7B)
- HOXA11 (homeobox A11)
- RALA (RAS like proto-oncogene A)
- GTF2A1L (general transcription factor IIA, 1-like)
- CPPED1 (calcineurin like phosphoesterase domain containing 1)
- BIRC6 (baculoviral IAP repeat containing 6)
- PLCXD3 (phosphatidylinositol specific phospholipase C X domain containing 3)
- LRP1B (LDL receptor related protein 1B)
- TCF12 (transcription factor 12)
- TRPM1 (transient receptor potential cation channel subfamily M member 1)
- PRX (periaxin)
- LONRF3 (LON peptidase N-terminal domain and ring finger 3)
- RDX (radixin)
- HNRNPDL (heterogeneous nuclear ribonucleoprotein D like)
- SCD5 (stearoyl-CoA desaturase 5)
- KBTBD8 (kelch repeat and BTB domain containing 8)
- KANK1 (KN motif and ankyrin repeat domains 1)
- RASSF6 (Ras association domain family member 6)
- FNDC3B (fibronectin type III domain containing 3B)
- PPP2R2A (protein phosphatase 2 regulatory subunit Balpha)
- CDK19 (cyclin dependent kinase 19)
- CTDSPL2 (CTD small phosphatase like 2)
- ZFYVE1 (zinc finger FYVE-type containing 1)
- ATP4B (ATPase H+/K+ transporting beta subunit)
- TMPO (thymopoietin)
- SLC4A4 (solute carrier family 4 member 4)
- TMEM255A (transmembrane protein 255A)
- TTC7B (tetratricopeptide repeat domain 7B)
- EZR (ezrin)
- PPP2CB (protein phosphatase 2 catalytic subunit beta)
- RNASEH2B (ribonuclease H2 subunit B)
- PUDP (pseudouridine 5'-phosphatase)
- PPP2CA (protein phosphatase 2 catalytic subunit alpha)
- WWC3 (WWC family member 3)
- CEP170B (centrosomal protein 170B)
- BNC1 (basonuclin 1)
- UBE2D3 (ubiquitin conjugating enzyme E2 D3)
- LOC100858131 (trichohyalin-like)
- NDUFAF4 (NADH:ubiquinone oxidoreductase complex assembly factor 4)
- CABIN1 (calcineurin binding protein 1)
- CAMK2D (calcium/calmodulin dependent protein kinase II delta)
- B4GALT6 (beta-1,4-galactosyltransferase 6)
- KIF5C (kinesin family member 5C)
- CYP4V2 (cytochrome P450 family 4 subfamily V member 2)
- MBNL1 (muscleblind like splicing regulator 1)
- CSMD1 (CUB and Sushi multiple domains 1)
- PPP2R5C (protein phosphatase 2 regulatory subunit B'gamma)
- UCHL3 (ubiquitin C-terminal hydrolase L3)
- FCHSD2 (FCH and double SH3 domains 2)
- ITFG2 (integrin alpha FG-GAP repeat containing 2)
- PRKCA (protein kinase C alpha)
- PIGG (phosphatidylinositol glycan anchor biosynthesis class G)
- LARGE1 (LARGE xylosyl- and glucuronyltransferase 1)
- STK38 (serine/threonine kinase 38)
- NAV3 (neuron navigator 3)
- DCAF1 (DDB1 and CUL4 associated factor 1)
- FGFR1OP2 (FGFR1 oncogene partner 2)
- PTPN1 (protein tyrosine phosphatase non-receptor type 1)
- PPFIBP1 (PPFIA binding protein 1)
- KCTD21 (potassium channel tetramerization domain containing 21)
- OSGIN2 (oxidative stress induced growth inhibitor family member 2)

Predicted targets, score 90 to 100 (44):
HS3ST1, F7, KCNK10, PFN2, CREM, KCNK2, BLTP1, GNB1, SKIL, CLEC3A, FLRT3, SH3BGRL, RHOB, CUX1, ARF1, IGFBP7, FOLH1, LOC418667, MAPK14, EIF2AK3, TAOK3, OSBPL8, GOLPH3, HS3ST4, MAST4,
HAPSTR1, CDK2AP1, GPSM1, TBC1D5, NFE2L1, BNC2, PDE7A, MKL2, SERPINB12, SEPTIN7, ZBTB34, PTPRG, ARHGAP29, KHDRBS2, PTPDC1, EIF4A2, RCBTB2, TMEM167A, FOXF1

Transcript models since retired from RefSeq, score 80 or more (62):
XM_004935549, XM_004937583, XM_004937871, XM_004938092, XM_004944548, XM_004945071, XM_015276398, XM_015276421, XM_015276428, XM_015276480, XM_015278767, XM_015278982, XM_015278983, XM_015278985, XM_015279801, XM_015279802, XM_015280065, XM_015280066, XM_015280203, XM_015281895, XM_015282196, XM_015282841, XM_015282842, XM_015283165, XM_015283498,
XM_015284475, XM_015284477, XM_015284478, XM_015284479, XM_015284480, XM_015284481, XM_015284482, XM_015284690, XM_015284757, XM_015284759, XM_015284760, XM_015284761, XM_015284762, XM_015287200, XM_015287202, XM_015287207, XM_015288544, XM_015288813, XM_015290375, XM_015291368, XM_015291661, XM_015292936, XM_015294271, XM_015294274, XM_015294275,
XM_015294276, XM_015295632, XM_015295634, XM_015295638, XM_015295639, XM_015296332, XM_015296384, XM_015296385, XM_015296386, XM_414420, XM_415449, XM_419877

microRNA: gga-miR-12251-5p
